Organism: Homo sapiens
Source: GTRD 20.06 (part 4 of 8)
Method: at least one ChIP-seq meta-cluster of the factor in the promoter, -1000 to +100 bp from the transcription start site

Bound genes, continued:
ENSG00000259375, ENSG00000259380, ENSG00000259381, ENSG00000259409, ENSG00000259424, ENSG00000259466, ENSG00000259467, ENSG00000259474, ENSG00000259475, ENSG00000259498, ENSG00000259522, ENSG00000259533, ENSG00000259555, ENSG00000259560, ENSG00000259564, ENSG00000259577, ENSG00000259579, ENSG00000259580, ENSG00000259595, ENSG00000259641, ENSG00000259685, ENSG00000259687, ENSG00000259699, ENSG00000259700, ENSG00000259709,
ENSG00000259712, ENSG00000259717, ENSG00000259738, ENSG00000259753, ENSG00000259784, ENSG00000259788, ENSG00000259826, ENSG00000259827, ENSG00000259843, ENSG00000259863, ENSG00000259867, ENSG00000259923, ENSG00000259925, ENSG00000259943, ENSG00000259953, ENSG00000259957, ENSG00000259984, ENSG00000260000, ENSG00000260007, ENSG00000260018, ENSG00000260031, ENSG00000260057, ENSG00000260081, ENSG00000260093, ENSG00000260101,
ENSG00000260103, ENSG00000260104, ENSG00000260148, ENSG00000260156, ENSG00000260159, ENSG00000260170, ENSG00000260173, ENSG00000260184, ENSG00000260209, ENSG00000260213, ENSG00000260219, ENSG00000260233, ENSG00000260249, ENSG00000260274, ENSG00000260281, ENSG00000260282, ENSG00000260285, ENSG00000260338, ENSG00000260342, ENSG00000260347, ENSG00000260352, ENSG00000260357, ENSG00000260382, ENSG00000260395, ENSG00000260404,
ENSG00000260411, ENSG00000260420, ENSG00000260430, ENSG00000260443, ENSG00000260450, ENSG00000260469, ENSG00000260475, ENSG00000260483, ENSG00000260493, ENSG00000260498, ENSG00000260519, ENSG00000260526, ENSG00000260537, ENSG00000260565, ENSG00000260572, ENSG00000260608, ENSG00000260624, ENSG00000260641, ENSG00000260657, ENSG00000260669, ENSG00000260702, ENSG00000260714, ENSG00000260726, ENSG00000260729, ENSG00000260735,
ENSG00000260742, ENSG00000260774, ENSG00000260778, ENSG00000260797, ENSG00000260806, ENSG00000260812, ENSG00000260828, ENSG00000260846, ENSG00000260874, ENSG00000260887, ENSG00000260899, ENSG00000260923, ENSG00000260924, ENSG00000260927, ENSG00000260992, ENSG00000261002, ENSG00000261029, ENSG00000261067, ENSG00000261071, ENSG00000261094, ENSG00000261130, ENSG00000261144, ENSG00000261147, ENSG00000261202, ENSG00000261220,
ENSG00000261226, ENSG00000261227, ENSG00000261242, ENSG00000261332, ENSG00000261348, ENSG00000261356, ENSG00000261416, ENSG00000261420, ENSG00000261423, ENSG00000261427, ENSG00000261429, ENSG00000261431, ENSG00000261439, ENSG00000261459, ENSG00000261471, ENSG00000261485, ENSG00000261487, ENSG00000261514, ENSG00000261553, ENSG00000261557, ENSG00000261574, ENSG00000261575, ENSG00000261606, ENSG00000261647, ENSG00000261717,
ENSG00000261823, ENSG00000261831, ENSG00000261832, ENSG00000261884, ENSG00000261886, ENSG00000262001, ENSG00000262074, ENSG00000262099, ENSG00000262120, ENSG00000262294, ENSG00000262302, ENSG00000262304, ENSG00000262352, ENSG00000262434, ENSG00000262481, ENSG00000262583, ENSG00000262587, ENSG00000262619, ENSG00000262633, ENSG00000262660, ENSG00000262691, ENSG00000262728, ENSG00000262772, ENSG00000262801, ENSG00000262810,
ENSG00000262879, ENSG00000262898, ENSG00000262950, ENSG00000263020, ENSG00000263063, ENSG00000263082, ENSG00000263096, ENSG00000263212, ENSG00000263237, ENSG00000263293, ENSG00000263300, ENSG00000263307, ENSG00000263311, ENSG00000263370, ENSG00000263482, ENSG00000263585, ENSG00000263620, ENSG00000263627, ENSG00000263709, ENSG00000263781, ENSG00000263809, ENSG00000263873, ENSG00000263884, ENSG00000263917, ENSG00000263934,
ENSG00000263963, ENSG00000264057, ENSG00000264058, ENSG00000264066, ENSG00000264070, ENSG00000264093, ENSG00000264138, ENSG00000264148, ENSG00000264150, ENSG00000264174, ENSG00000264186, ENSG00000264187, ENSG00000264193, ENSG00000264289, ENSG00000264300, ENSG00000264431, ENSG00000264458, ENSG00000264488, ENSG00000264538, ENSG00000264545, ENSG00000264575, ENSG00000264589, ENSG00000264630, ENSG00000264659, ENSG00000264668,
ENSG00000264714, ENSG00000264772, ENSG00000264801, ENSG00000264920, ENSG00000264958, ENSG00000265008, ENSG00000265028, ENSG00000265061, ENSG00000265179, ENSG00000265257, ENSG00000265293, ENSG00000265342, ENSG00000265401, ENSG00000265408, ENSG00000265451, ENSG00000265453, ENSG00000265690, ENSG00000265693, ENSG00000265758, ENSG00000265794, ENSG00000265799, ENSG00000265818, ENSG00000265853, ENSG00000265883, ENSG00000265888,
ENSG00000265907, ENSG00000265916, ENSG00000266036, ENSG00000266149, ENSG00000266202, ENSG00000266256, ENSG00000266302, ENSG00000266304, ENSG00000266364, ENSG00000266397, ENSG00000266441, ENSG00000266473, ENSG00000266479, ENSG00000266501, ENSG00000266575, ENSG00000266718, ENSG00000266824, ENSG00000266865, ENSG00000266904, ENSG00000266929, ENSG00000266950, ENSG00000266953, ENSG00000266955, ENSG00000266969, ENSG00000266973,
ENSG00000266989, ENSG00000266997, ENSG00000267001, ENSG00000267002, ENSG00000267022, ENSG00000267036, ENSG00000267047, ENSG00000267059, ENSG00000267084, ENSG00000267088, ENSG00000267110, ENSG00000267120, ENSG00000267121, ENSG00000267140, ENSG00000267144, ENSG00000267146, ENSG00000267149, ENSG00000267168, ENSG00000267170, ENSG00000267173, ENSG00000267174, ENSG00000267179, ENSG00000267185, ENSG00000267188, ENSG00000267228,
ENSG00000267239, ENSG00000267241, ENSG00000267245, ENSG00000267261, ENSG00000267264, ENSG00000267265, ENSG00000267268, ENSG00000267278, ENSG00000267280, ENSG00000267282, ENSG00000267299, ENSG00000267312, ENSG00000267314, ENSG00000267321, ENSG00000267322, ENSG00000267325, ENSG00000267334, ENSG00000267335, ENSG00000267340, ENSG00000267346, ENSG00000267360, ENSG00000267383, ENSG00000267385, ENSG00000267395, ENSG00000267396,
ENSG00000267408, ENSG00000267416, ENSG00000267422, ENSG00000267432, ENSG00000267446, ENSG00000267452, ENSG00000267475, ENSG00000267477, ENSG00000267506, ENSG00000267518, ENSG00000267519, ENSG00000267526, ENSG00000267530, ENSG00000267532, ENSG00000267552, ENSG00000267581, ENSG00000267582, ENSG00000267595, ENSG00000267598, ENSG00000267618, ENSG00000267642, ENSG00000267676, ENSG00000267689, ENSG00000267699, ENSG00000267737,
ENSG00000267740, ENSG00000267750, ENSG00000267751, ENSG00000267764, ENSG00000267827, ENSG00000267852, ENSG00000267858, ENSG00000267905, ENSG00000267952, ENSG00000267986, ENSG00000268061, ENSG00000268107, ENSG00000268133, ENSG00000268157, ENSG00000268173, ENSG00000268186, ENSG00000268230, ENSG00000268243, ENSG00000268364, ENSG00000268400, ENSG00000268438, ENSG00000268614, ENSG00000268643, ENSG00000268711, ENSG00000268744,
ENSG00000268750, ENSG00000268784, ENSG00000268790, ENSG00000268797, ENSG00000268804, ENSG00000268858, ENSG00000268870, ENSG00000268879, ENSG00000268889, ENSG00000269019, ENSG00000269026, ENSG00000269032, ENSG00000269035, ENSG00000269038, ENSG00000269054, ENSG00000269107, ENSG00000269110, ENSG00000269118, ENSG00000269139, ENSG00000269145, ENSG00000269181, ENSG00000269188, ENSG00000269242, ENSG00000269243, ENSG00000269303,
ENSG00000269307, ENSG00000269352, ENSG00000269388, ENSG00000269403, ENSG00000269473, ENSG00000269476, ENSG00000269514, ENSG00000269516, ENSG00000269533, ENSG00000269546, ENSG00000269547, ENSG00000269580, ENSG00000269590, ENSG00000269637, ENSG00000269646, ENSG00000269680, ENSG00000269711, ENSG00000269749, ENSG00000269755, ENSG00000269761, ENSG00000269859, ENSG00000269896, ENSG00000269921, ENSG00000269945, ENSG00000269954,
ENSG00000269961, ENSG00000269968, ENSG00000270024, ENSG00000270069, ENSG00000270084, ENSG00000270136, ENSG00000270149, ENSG00000270177, ENSG00000270257, ENSG00000270258, ENSG00000270269, ENSG00000270299, ENSG00000270316, ENSG00000270321, ENSG00000270330, ENSG00000270332, ENSG00000270344, ENSG00000270347, ENSG00000270409, ENSG00000270412, ENSG00000270419, ENSG00000270427, ENSG00000270500, ENSG00000270549, ENSG00000270562,
ENSG00000270604, ENSG00000270607, ENSG00000270673, ENSG00000270705, ENSG00000270708, ENSG00000270729, ENSG00000270761, ENSG00000270775, ENSG00000270781, ENSG00000270865, ENSG00000270866, ENSG00000270876, ENSG00000270896, ENSG00000270954, ENSG00000270976, ENSG00000270982, ENSG00000271002, ENSG00000271040, ENSG00000271099, ENSG00000271119, ENSG00000271187, ENSG00000271192, ENSG00000271200, ENSG00000271269, ENSG00000271307,
ENSG00000271335, ENSG00000271361, ENSG00000271380, ENSG00000271399, ENSG00000271414, ENSG00000271430, ENSG00000271443, ENSG00000271474, ENSG00000271495, ENSG00000271538, ENSG00000271544, ENSG00000271576, ENSG00000271581, ENSG00000271600, ENSG00000271609, ENSG00000271714, ENSG00000271727, ENSG00000271741, ENSG00000271784, ENSG00000271849, ENSG00000271853, ENSG00000271855, ENSG00000271857, ENSG00000271874, ENSG00000271880,
ENSG00000271888, ENSG00000271900, ENSG00000271918, ENSG00000271938, ENSG00000271949, ENSG00000271991, ENSG00000272053, ENSG00000272057, ENSG00000272081, ENSG00000272086, ENSG00000272104, ENSG00000272139, ENSG00000272145, ENSG00000272146, ENSG00000272162, ENSG00000272166, ENSG00000272172, ENSG00000272192, ENSG00000272195, ENSG00000272205, ENSG00000272250, ENSG00000272259, ENSG00000272269, ENSG00000272273, ENSG00000272277,
ENSG00000272282, ENSG00000272298, ENSG00000272384, ENSG00000272407, ENSG00000272410, ENSG00000272438, ENSG00000272459, ENSG00000272476, ENSG00000272502, ENSG00000272523, ENSG00000272524, ENSG00000272525, ENSG00000272556, ENSG00000272562, ENSG00000272601, ENSG00000272617, ENSG00000272645, ENSG00000272647, ENSG00000272657, ENSG00000272662, ENSG00000272663, ENSG00000272677, ENSG00000272679, ENSG00000272692, ENSG00000272693,
ENSG00000272710, ENSG00000272721, ENSG00000272734, ENSG00000272741, ENSG00000272752, ENSG00000272762, ENSG00000272772, ENSG00000272801, ENSG00000272822, ENSG00000272853, ENSG00000272869, ENSG00000272888, ENSG00000272894, ENSG00000272896, ENSG00000272897, ENSG00000272916, ENSG00000272921, ENSG00000272931, ENSG00000272933, ENSG00000272967, ENSG00000272969, ENSG00000272980, ENSG00000272994, ENSG00000273004, ENSG00000273015,
ENSG00000273025, ENSG00000273046, ENSG00000273047, ENSG00000273049, ENSG00000273062, ENSG00000273084, ENSG00000273106, ENSG00000273129, ENSG00000273137, ENSG00000273151, ENSG00000273154, ENSG00000273155, ENSG00000273171, ENSG00000273179, ENSG00000273184, ENSG00000273189, ENSG00000273217, ENSG00000273249, ENSG00000273255, ENSG00000273257, ENSG00000273259, ENSG00000273269, ENSG00000273270, ENSG00000273272, ENSG00000273297,
ENSG00000273299, ENSG00000273340, ENSG00000273341, ENSG00000273345, ENSG00000273432, ENSG00000273433, ENSG00000273472, ENSG00000273512, ENSG00000273537, ENSG00000273571, ENSG00000273596, ENSG00000273618, ENSG00000273654, ENSG00000273674, ENSG00000273712, ENSG00000273724, ENSG00000273734, ENSG00000273767, ENSG00000273812, ENSG00000273894, ENSG00000273908, ENSG00000273961, ENSG00000273998, ENSG00000274020, ENSG00000274064,
ENSG00000274086, ENSG00000274173, ENSG00000274259, ENSG00000274269, ENSG00000274272, ENSG00000274322, ENSG00000274346, ENSG00000274430, ENSG00000274547, ENSG00000274562, ENSG00000274605, ENSG00000274702, ENSG00000274730, ENSG00000274760, ENSG00000274775, ENSG00000274798, ENSG00000274823, ENSG00000274827, ENSG00000274874, ENSG00000274884, ENSG00000274892, ENSG00000274915, ENSG00000274922, ENSG00000274934, ENSG00000275033,
ENSG00000275038, ENSG00000275103, ENSG00000275198, ENSG00000275231, ENSG00000275294, ENSG00000275348, ENSG00000275372, ENSG00000275386, ENSG00000275406, ENSG00000275414, ENSG00000275437, ENSG00000275468, ENSG00000275502, ENSG00000275515, ENSG00000275559, ENSG00000275609, ENSG00000275613, ENSG00000275630, ENSG00000275645, ENSG00000275646, ENSG00000275647, ENSG00000275674, ENSG00000275688, ENSG00000275693, ENSG00000275915,
ENSG00000275944, ENSG00000275945, ENSG00000275948, ENSG00000275971, ENSG00000276019, ENSG00000276030, ENSG00000276048, ENSG00000276087, ENSG00000276089, ENSG00000276116, ENSG00000276179, ENSG00000276185, ENSG00000276205, ENSG00000276302, ENSG00000276418, ENSG00000276431, ENSG00000276470, ENSG00000276530, ENSG00000276609, ENSG00000276664, ENSG00000276670, ENSG00000276685, ENSG00000276718, ENSG00000276784, ENSG00000276805,
ENSG00000276892, ENSG00000276929, ENSG00000276991, ENSG00000277040, ENSG00000277041, ENSG00000277072, ENSG00000277103, ENSG00000277108, ENSG00000277112, ENSG00000277142, ENSG00000277192, ENSG00000277269, ENSG00000277324, ENSG00000277427, ENSG00000277444, ENSG00000277460, ENSG00000277468, ENSG00000277496, ENSG00000277502, ENSG00000277509, ENSG00000277511, ENSG00000277524, ENSG00000277563, ENSG00000277583, ENSG00000277599,
ENSG00000277602, ENSG00000277611, ENSG00000277653, ENSG00000277705, ENSG00000277752, ENSG00000277757, ENSG00000277764, ENSG00000277782, ENSG00000277809, ENSG00000277830, ENSG00000277922, ENSG00000277967, ENSG00000277971, ENSG00000277986, ENSG00000278013, ENSG00000278050, ENSG00000278077, ENSG00000278104, ENSG00000278144, ENSG00000278200, ENSG00000278217, ENSG00000278382, ENSG00000278400, ENSG00000278404, ENSG00000278643,
ENSG00000278655, ENSG00000278752, ENSG00000278773, ENSG00000278778, ENSG00000278822, ENSG00000278852, ENSG00000278862, ENSG00000278863, ENSG00000278901, ENSG00000278915, ENSG00000278922, ENSG00000278928, ENSG00000278944, ENSG00000278949, ENSG00000278951, ENSG00000278952, ENSG00000278966, ENSG00000278969, ENSG00000278977, ENSG00000278979, ENSG00000278982, ENSG00000278986, ENSG00000278998, ENSG00000278999, ENSG00000279029,
ENSG00000279035, ENSG00000279048, ENSG00000279063, ENSG00000279068, ENSG00000279069, ENSG00000279075, ENSG00000279086, ENSG00000279095, ENSG00000279113, ENSG00000279114, ENSG00000279122, ENSG00000279123, ENSG00000279126, ENSG00000279139, ENSG00000279140, ENSG00000279143, ENSG00000279144, ENSG00000279153, ENSG00000279161, ENSG00000279164, ENSG00000279174, ENSG00000279181, ENSG00000279196, ENSG00000279198, ENSG00000279204,
ENSG00000279212, ENSG00000279220, ENSG00000279221, ENSG00000279227, ENSG00000279237, ENSG00000279243, ENSG00000279250, ENSG00000279253, ENSG00000279255, ENSG00000279257, ENSG00000279259, ENSG00000279264, ENSG00000279275, ENSG00000279283, ENSG00000279289, ENSG00000279302, ENSG00000279306, ENSG00000279320, ENSG00000279329, ENSG00000279334, ENSG00000279346, ENSG00000279352, ENSG00000279358, ENSG00000279362, ENSG00000279363,
ENSG00000279368, ENSG00000279369, ENSG00000279378, ENSG00000279393, ENSG00000279407, ENSG00000279410, ENSG00000279422, ENSG00000279430, ENSG00000279433, ENSG00000279446, ENSG00000279450, ENSG00000279455, ENSG00000279459, ENSG00000279465, ENSG00000279474, ENSG00000279476, ENSG00000279490, ENSG00000279491, ENSG00000279504, ENSG00000279532, ENSG00000279539, ENSG00000279546, ENSG00000279570, ENSG00000279576, ENSG00000279579,
ENSG00000279584, ENSG00000279591, ENSG00000279601, ENSG00000279602, ENSG00000279605, ENSG00000279609, ENSG00000279613, ENSG00000279617, ENSG00000279630, ENSG00000279631, ENSG00000279641, ENSG00000279650, ENSG00000279663, ENSG00000279673, ENSG00000279686, ENSG00000279689, ENSG00000279691, ENSG00000279692, ENSG00000279708, ENSG00000279711, ENSG00000279713, ENSG00000279719, ENSG00000279742, ENSG00000279744, ENSG00000279748,
ENSG00000279753, ENSG00000279757, ENSG00000279767, ENSG00000279775, ENSG00000279779, ENSG00000279781, ENSG00000279789, ENSG00000279799, ENSG00000279803, ENSG00000279806, ENSG00000279809, ENSG00000279824, ENSG00000279840, ENSG00000279852, ENSG00000279859, ENSG00000279865, ENSG00000279877, ENSG00000279879, ENSG00000279884, ENSG00000279885, ENSG00000279886, ENSG00000279901, ENSG00000279908, ENSG00000279919, ENSG00000279925,
ENSG00000279930, ENSG00000279976, ENSG00000279977, ENSG00000279988, ENSG00000279993, ENSG00000280022, ENSG00000280028, ENSG00000280032, ENSG00000280040, ENSG00000280046, ENSG00000280057, ENSG00000280064, ENSG00000280068, ENSG00000280089, ENSG00000280099, ENSG00000280104, ENSG00000280122, ENSG00000280129, ENSG00000280138, ENSG00000280139, ENSG00000280149, ENSG00000280151, ENSG00000280152, ENSG00000280153, ENSG00000280158,
ENSG00000280160, ENSG00000280161, ENSG00000280162, ENSG00000280177, ENSG00000280182, ENSG00000280186, ENSG00000280187, ENSG00000280194, ENSG00000280202, ENSG00000280211, ENSG00000280233, ENSG00000280247, ENSG00000280254, ENSG00000280277, ENSG00000280287, ENSG00000280302, ENSG00000280303, ENSG00000280304, ENSG00000280320, ENSG00000280321, ENSG00000280326, ENSG00000280331, ENSG00000280339, ENSG00000280354, ENSG00000280359,
ENSG00000280363, ENSG00000280367, ENSG00000280400, ENSG00000280417, ENSG00000280420, ENSG00000280426, ENSG00000280440, ENSG00000280449, ENSG00000280494, ENSG00000280530, ENSG00000280537, ENSG00000280554, ENSG00000280571, ENSG00000280603, ENSG00000280607, ENSG00000280671, ENSG00000280717, ENSG00000280734, ENSG00000280744, ENSG00000280778, ENSG00000280852, ENSG00000280890, ENSG00000280893, ENSG00000280916, ENSG00000280987,
ENSG00000281010, ENSG00000281126, ENSG00000281162, ENSG00000281248, ENSG00000281273, ENSG00000281311, ENSG00000281348, ENSG00000281472, ENSG00000281501, ENSG00000281566, ENSG00000281571, ENSG00000281674, ENSG00000281721, ENSG00000281741, ENSG00000281808, ENSG00000281873, ENSG00000281938, ENSG00000281941, ENSG00000282024, ENSG00000282033, ENSG00000282278, ENSG00000282413, ENSG00000282501, ENSG00000282527, ENSG00000282682,
ENSG00000282728, ENSG00000282827, ENSG00000282836, ENSG00000282852, ENSG00000282870, ENSG00000282897, ENSG00000282988, ENSG00000282995, ENSG00000282996, ENSG00000283023, ENSG00000283064, ENSG00000283138, ENSG00000283142, ENSG00000283143, ENSG00000283151, ENSG00000283155, ENSG00000283156, ENSG00000283189, ENSG00000283196, ENSG00000283201, ENSG00000283208, ENSG00000283224, ENSG00000283228, ENSG00000283234, ENSG00000283245,
ENSG00000283251, ENSG00000283253, ENSG00000283263, ENSG00000283265, ENSG00000283299, ENSG00000283304, ENSG00000283321, ENSG00000283332, ENSG00000283339, ENSG00000283352, ENSG00000283356, ENSG00000283390, ENSG00000283411, ENSG00000283430, ENSG00000283445, ENSG00000283467, ENSG00000283479, ENSG00000283485, ENSG00000283515, ENSG00000283533, ENSG00000283549, ENSG00000283563, ENSG00000283580, ENSG00000283590, ENSG00000283619,
ENSG00000283627, ENSG00000283635, ENTHD1, ENTPD1-AS1, ENTPD2, ENTPD3, ENTPD3-AS1, ENTPD4, ENTPD5, ENTPD6, ENTPD7, ENTPD8, ENTR1, ENTREP1, ENTREP3, ENY2, EOGT, EOLA1, EOLA1-DT, EOLA2, EOLA2-DT, EP300, EP300-AS1, EP400, EP400P1,
EPAS1, EPB41, EPB41L1, EPB41L2, EPB41L3, EPB41L4A, EPB41L4A-DT, EPB41L4B, EPB41L5, EPB42, EPC1, EPC1-AS1, EPC2, EPCAM, EPCIP-AS1, EPDR1, EPG5, EPHA1, EPHA10, EPHA2, EPHA3, EPHA4, EPHA5, EPHA5-AS1, EPHA7,
EPHA8, EPHB1, EPHB2, EPHB3, EPHB4, EPHB6, EPHX1, EPHX2, EPHX3, EPIC1, EPM2A, EPM2A-DT, EPM2AIP1, EPN1, EPN2, EPN3, EPOR, EPPIN, EPRS1, EPS15, EPS15-AS1, EPS15L1, EPS8, EPS8L1, EPS8L2,
EPS8L3, ERAL1, ERAP1, ERAP2, ERBB2, ERBB3, ERBIN, ERC1, ERC2, ERCC1, ERCC2, ERCC3, ERCC4, ERCC5, ERCC6, ERCC6L, ERCC6L2, ERCC6L2-AS1, ERCC8, EREG, ERF, ERFE, ERG28, ERGIC1, ERGIC2,
ERGIC3, ERH, ERI1, ERI2, ERI3, ERICH1, ERICH6, ERICH6-AS1, ERICH6B, ERLEC1, ERLIN1, ERLIN2, ERLN, ERMAP, ERMARD, ERMN, ERMP1, ERN1, ERO1A, ERO1B, ERP27, ERP29, ERP44, ERRFI1, ERV3-1,
ERVE-5, ERVFRD-1, ERVH48-1, ERVK3-1, ESAM, ESAM-AS1, ESCO1, ESCO2, ESD, ESF1, ESPL1, ESPN, ESPNL, ESR2, ESRP1, ESRP2, ESRRA, ESRRB, ESRRG, ESS2, ESYT1, ESYT2, ESYT3, ETAA1, ETF1,
ETFA, ETFB, ETFBKMT, ETFDH, ETFRF1, ETHE1, ETNK1, ETNK1-DT, ETNK2, ETNPPL, ETS1, ETS2, ETV1, ETV2, ETV3, ETV4, ETV5, ETV6, ETV7, EVA1A, EVA1B, EVA1C, EVC, EVI5, EVI5L,
EVL, EVPL, EWSAT1, EWSR1, EXD1, EXD2, EXD3, EXO1, EXO5, EXOC1, EXOC1L, EXOC2, EXOC3, EXOC3L1, EXOC3L2, EXOC3L4, EXOC4, EXOC5, EXOC6, EXOC6B, EXOC7, EXOC8, EXOG, EXOSC1, EXOSC10,
EXOSC2, EXOSC3, EXOSC4, EXOSC5, EXOSC6, EXOSC7, EXOSC8, EXOSC9, EXPH5, EXT1, EXT2, EXTL1, EXTL2, EXTL3, EXTL3-AS1, EYA1, EYA3, EYA4, EYS, EZH1, EZH2, EZR, EZR-AS1, F10, F11,
F11-AS1, F11R, F12, F2, F2R, F2RL1, F2RL2, F2RL3, F3, F5, F7, F8, F9, FA2H, FAABTP, FAAH, FAAH2, FAAP100, FAAP20, FAAP24, FABP1, FABP3, FABP5, FABP5P3, FABP5P5,
FABP7, FADD, FADS1, FADS2, FAF1, FAF2, FAH, FAHD1, FAHD2A, FAIM, FAIM2, FALEC, FAM107A, FAM107B, FAM110A, FAM110B, FAM110C, FAM111A, FAM111A-DT, FAM111B, FAM114A1, FAM114A2, FAM117A, FAM117B, FAM120A,
FAM120AOS, FAM120B, FAM120C, FAM124B, FAM131A, FAM131B-AS2, FAM133A, FAM133B, FAM133GP, FAM135A, FAM135A-AS1, FAM135B, FAM13A, FAM13B, FAM13C, FAM149A, FAM149B1, FAM149DP, FAM151B, FAM151B-DT, FAM156A, FAM157A, FAM157D, FAM161A, FAM161B,
FAM162A, FAM163A, FAM163B, FAM167A, FAM168A, FAM168B, FAM169A, FAM169BP, FAM170B, FAM171A2, FAM171B, FAM174A, FAM174A-DT, FAM174B, FAM174C, FAM181B, FAM184A, FAM185A, FAM187A, FAM193A, FAM193B, FAM199X, FAM204A, FAM204CP, FAM20A,
FAM20B, FAM20C, FAM216A, FAM217B, FAM218A, FAM219A, FAM219B, FAM21EP, FAM220A, FAM221A, FAM221B, FAM222A, FAM222A-AS1, FAM222B, FAM225A, FAM225B, FAM227A, FAM227B, FAM228B, FAM229A, FAM229B, FAM234A, FAM234B, FAM237A, FAM241B,
FAM24A, FAM24B, FAM32A, FAM3A, FAM3B, FAM3C, FAM43A, FAM43B, FAM47E, FAM47E-STBD1, FAM50A, FAM50B, FAM53A, FAM53B, FAM66B, FAM66C, FAM76A, FAM76B, FAM78A, FAM78B, FAM81A, FAM81B, FAM86B1, FAM86B3P, FAM86C1P,
FAM86C2P, FAM86DP, FAM86EP, FAM86FP, FAM86GP, FAM86HP, FAM86JP, FAM86KP, FAM87A, FAM88B, FAM89A, FAM89B, FAM8A1, FAM90A10P, FAM91A1, FAM99A, FAM99B, FAN1, FANCA, FANCB, FANCD2, FANCD2OS, FANCE, FANCG, FANCI,
FANCL, FANCM, FANK1, FAP, FAR1, FAR2, FAR2-AS1, FAR2P2, FAR2P3, FARP1, FARP2, FARS2, FARS2-AS1, FARSA, FARSB, FAS, FASN, FASTK, FASTKD1, FASTKD2, FASTKD3, FASTKD4, FASTKD5, FAT1, FAT3,
FAT4, FAU, FAUP4, FAXC, FAXDC2, FBF1, FBH1, FBL, FBLIM1, FBLL1, FBLN1, FBLN2, FBLN7, FBN1, FBN1-DT, FBN2, FBN3, FBP1, FBRS, FBRSL1, FBXL12, FBXL13, FBXL14, FBXL15, FBXL16,
FBXL17, FBXL18, FBXL19, FBXL19-AS1, FBXL2, FBXL20, FBXL3, FBXL4, FBXL5, FBXL6, FBXL8, FBXL9P, FBXO10, FBXO11, FBXO15, FBXO16, FBXO17, FBXO2, FBXO21, FBXO22, FBXO24, FBXO25, FBXO27, FBXO28, FBXO3,
FBXO30, FBXO31, FBXO32, FBXO33, FBXO34, FBXO34-AS1, FBXO36, FBXO38, FBXO4, FBXO41, FBXO42, FBXO43, FBXO44, FBXO45, FBXO46, FBXO47, FBXO48, FBXO5, FBXO6, FBXO7, FBXO8, FBXO9, FBXW11, FBXW2, FBXW5,
FBXW7, FBXW8, FBXW9, FCAMR, FCAR, FCER2, FCF1, FCGR3B, FCGRT, FCHO1, FCHO2, FCHSD1, FCHSD2, FCMR, FCN3, FCRL2, FCRL3-AS1, FCRL4, FCRL5, FCRL6, FCRLA, FCRLB, FCSK, FDFT1, FDPS,
FDX1, FDX2, FDXACB1, FDXR, FECH, FEM1A, FEM1B, FEM1C, FEN1, FENDRR, FER, FER1L4, FER1L5, FER1L6-AS1, FER1L6-AS2, FERD3L, FERMT1, FERMT2, FERMT3, FERRY3, FES, FETUB, FEV, FFAR3, FFAR4,
FGA, FGB, FGD2, FGD3, FGD4, FGD5-AS1, FGD6, FGF10, FGF10-AS1, FGF11, FGF12, FGF12-AS2, FGF13, FGF14, FGF14-AS2, FGF14-IT1, FGF18, FGF19, FGF2, FGF21, FGF22, FGF5, FGF7, FGF8, FGF9,
FGFBP3-AS1, FGFR1, FGFR1OP2, FGFR2, FGFR3, FGFR3P6, FGFR4, FGFRL1, FGG, FGGY, FGL1, FH, FHAD1, FHDC1, FHIP1A, FHIP1B, FHIP2A, FHIP2B, FHL1, FHL1P1, FHL2, FHL3, FHOD1, FHOD3, FIBCD1,
FIBP, FICD, FIG4, FIGN, FIGNL1, FILIP1, FILIP1L, FIP1L1, FIRRE, FIRRM, FIS1, FITM1, FITM2, FIZ1, FJX1, FKBP10, FKBP11, FKBP14, FKBP15, FKBP1A, FKBP1B, FKBP2, FKBP3, FKBP4, FKBP5,
FKBP7, FKBP8, FKBP9, FKBPL, FKRP, FKTN, FKTN-AS1, FLAD1, FLCN, FLG-AS1, FLG2, FLI1, FLII, FLJ13224, FLJ30679, FLJ33534, FLJ38576, FLJ46284, FLNA, FLNB, FLNC-AS1, FLOT1, FLOT2, FLRT2, FLRT2-AS1,
FLRT3, FLT3LG, FLVCR1, FLVCR1-DT, FLVCR2, FLYWCH1, FLYWCH2, FMC1, FMC1-LUC7L2, FMN1, FMN2, FMNL1, FMNL1-AS1, FMNL2, FMNL3, FMO3, FMO4, FMO5, FMO9P, FMR1, FMR1-AS1, FN1, FN3K, FN3KRP, FNBP1,
FNBP1L, FNBP4, FNDC1, FNDC1-AS1, FNDC10, FNDC11, FNDC3A, FNDC3B, FNDC4, FNDC5, FNIP1, FNIP2, FNTA, FNTB, FO704657.1, FOCAD, FOCAD-AS1, FOLH1, FOLR2, FOS, FOSB, FOSL1, FOSL2, FOSL2-AS1, FOXA1,
FOXA2, FOXA3, FOXC1, FOXC2, FOXD1, FOXD2, FOXD2-AS1, FOXD3, FOXD3-AS1, FOXG1, FOXH1, FOXI2, FOXI3, FOXJ1, FOXJ2, FOXJ3, FOXK1, FOXK2, FOXL1, FOXL2NB, FOXM1, FOXN2, FOXN3, FOXN3-AS1, FOXN4,
FOXO1, FOXO3, FOXO4, FOXP1, FOXP2, FOXP4, FOXP4-AS1, FOXQ1, FOXRED1, FOXRED2, FOXS1, FPGS, FPGT, FPGT-TNNI3K, FPR1, FRA10AC1, FRAS1, FRAT1, FRAT2, FREM3, FRG1, FRG1-DT, FRG1BP, FRG1CP, FRG1FP,
FRG1HP, FRG1JP, FRK, FRMD1, FRMD3, FRMD4A, FRMD4B, FRMD5, FRMD6, FRMD6-AS1, FRMD8, FRMPD2, FRMPD4, FRRS1, FRS2, FRS3, FRY, FRYL, FSAF1, FSBP, FSCN1, FSCN2, FSD1, FSD1L, FSIP1,
FSIP2, FST, FSTL1, FSTL3, FSTL4, FSTL5, FTCD, FTCDNL1, FTH1, FTH1P25, FTL, FTO, FTSJ1, FTSJ3, FTX, FUBP1, FUBP3, FUCA1, FUCA2, FUNDC1, FUNDC2, FUOM, FURIN, FUS, FUT1,
FUT4, FUT5, FUT6, FUT8, FUZ, FXN, FXR1, FXR2, FXYD1, FXYD2, FXYD4, FXYD5, FXYD6, FXYD6-AS1, FXYD6-FXYD2, FYB1, FYCO1, FYN, FYRD1, FYTTD1, FZD1, FZD10, FZD10-AS1, FZD2, FZD3,
FZD4, FZD4-DT, FZD5, FZD6, FZD7, FZD8, FZD9, FZR1, G0S2, G2E3, G3BP1, G3BP2, G6PC3, G6PD, GAA, GAB1, GAB2, GABARAP, GABARAPL1, GABARAPL2, GABBR1, GABBR2, GABPA, GABPB1, GABPB2,
GABRA1, GABRB2, GABRB3, GABRD, GABRE, GABRG1, GABRG2, GABRQ, GABRR1, GAD1, GAD2, GADD45A, GADD45B, GADD45G, GADD45GIP1, GAK, GAL, GAL3ST1, GAL3ST3, GAL3ST4, GALC, GALE, GALK1, GALK2, GALM,
GALNS, GALNT1, GALNT10, GALNT11, GALNT12, GALNT13, GALNT13-AS1, GALNT14, GALNT17, GALNT18, GALNT2, GALNT3, GALNT4, GALNT5, GALNT6, GALNT7, GALNT7-DT, GALNT9, GALNTL5, GALNTL6, GALR1, GALT, GAMT, GAN, GANAB,
GANC, GAP43, GAPDH, GAPDHP16, GAPDHP46, GAPDHP49, GAPDHP53, GAPDHP58, GAPLINC, GAPVD1, GAR1, GAR1-DT, GAREM1, GAREM2, GARIN2, GARIN3, GARIN5A, GARNL3, GARRE1, GARS1, GART, GAS1, GAS1RR, GAS2, GAS2L1,
GAS2L3, GAS5, GAS7, GASK1B, GASK1B-AS1, GATA2, GATA3, GATA3-AS1, GATA4, GATA5, GATA6, GATA6-AS1, GATAD1, GATAD2A, GATAD2B, GATB, GATC, GATD1, GATD1-DT, GATM, GBA1, GBA1LP, GBA2, GBE1, GBF1,
GBP1, GBP1P1, GBP2, GBP7, GBX1, GBX2, GBX2-AS1, GC, GCA, GCAT, GCC1, GCC2, GCC2-AS1, GCDH, GCFC2, GCG, GCH1, GCHFR, GCK, GCKR, GCLC, GCLM, GCM2, GCN1, GCNA,
GCNT2, GCNT3, GCOM1, GCSH, GCSIR, GDA, GDAP1, GDAP1L1, GDAP2, GDE1, GDF1, GDF11, GDF15, GDF3, GDF5, GDF6, GDF9, GDI1, GDI2, GDNF, GDPD1, GDPD3, GDPD5, GDPGP1, GEM,
GEMIN2, GEMIN4, GEMIN5, GEMIN6, GEMIN7, GEMIN8, GEN1, GET1, GET3, GET4, GFAP, GFER, GFI1, GFI1B, GFM1, GFM2, GFOD1, GFOD2, GFOD3P, GFPT1, GFPT2, GFRA2, GFUS, GGA1, GGA2,
GGA3, GGACT, GGCT, GGCTP1, GGCX, GGH, GGNBP2, GGPS1, GGT1, GGT7, GGTLC2, GH1, GHDC, GHET1, GHITM, GHR, GHRH, GHRHR, GHSR, GID4, GID8, GIGYF2, GIHCG, GIMAP2, GIMAP3P,
GIMAP4, GIMAP5, GIMAP6, GIN1, GINM1, GINS1, GINS2, GINS3, GINS4, GIPC1, GIPC2, GIPR, GIRGL, GIT1, GIT2, GJA1, GJA10, GJB1, GJB3, GJB4, GJC1, GJC2, GJD2, GJD2-DT, GJD3

Factor: REST (RE1 silencing transcription factor)
